PEG3 (paternally expressed 3)
Homo sapiens, ChEA3 tissue library, liver

Content: genes co-expressed with the factor in samples of this tissue

Co-expressed genes (300):
ZIM2, NKD1, RP11-777B9.5, CCT7P2, RP11-759A9.2, AC017028.1, AC012066.1, CTD-2535L24.2, RP11-290L7.3, ROCK2, MKRN5P, PARD3B, TPM3P7, SETP21, EEF1A1P5, RP11-546M4.1, RELN, NIP7P2, TPT1P8, AC018442.1, RP11-520B13.8, RPL23AP29, AC013410.1, PPATP1, VDAC1P13,
GTF3AP5, TAS2R39, RP11-107C10.1, MTHFD2P6, ALDH7A1P2, IFNWP15, VPS54, PHB1P6, RP4-669B10.6, CTC-471F3.5, RP11-50B3.1, MTCO1P30, RPS20P1, NFAT5, DDX3P2, RPS3P7, RP11-174O3.4, RP11-109M19.4, AC007386.3, THAP12P4, AC073150.6, RP11-731D1.3, RPL6P2, CTBP2P7, ZNF704,
RPL23AP35, FIGN, CTAGE12P, MTRNR2L7, OR1L6, AC138645.2, AC009948.7, HMGN1P12, CTA-313A17.2, CTB-79E8.3, RP11-109L13.5, RP11-159H10.1, HYDIN2, RP11-142I2.1, RP5-972B16.2, SPCS2P3, AC006960.5, RPL7P14, RP11-393N21.1, GPRC5D, BNIP3P27, NT5C1B-RDH14, PPP2R2DP1, RBM33, RP11-263I1.1,
UGT1A12P, EML4, RPS6P22, SPDYE4, AC007041.2, UTRN, AC009303.3, SIAE, RPL5P16, PMFBP1, RP11-374M1.10, OR2AE1, ZFHX4, AC017079.3, MTCO1P1, RPL23AP90, HMGN1P28, RIMKLBP1, BAZ2B, RSPH6A, AC104058.1, AC073109.2, CTC-559E9.9, RP11-241F15.5, AC004945.1,
SDHDP2, OVOL3, MAP4K4, PGM5P2, FAM169A, OR5AW1P, RP11-74E24.2, RP4-595K12.2, AC006355.3, RP11-536C10.3, GJA1P1, TMEM252, MTCO1P31, RPL35P3, RP11-153M7.1, RPL12P10, RP11-525G12.1, NANOGP4, ROBO1, RP11-792A8.1, CTC-398G3.6, RP11-501C14.7, ENPP7P14, RP11-614F17.1, CTD-2060C23.1,
SEPTIN10P1, RPL5P14, GAPDHP47, RP11-844P9.4, ERICH3, POLHP1, RPL5P7, ZNF705D, AC127070.1, ASXL2, HDAC4, AC003006.7, RP3-400B16.2, MORF4L1P5, SPATA31D5P, RP1-96H9.5, AC109829.1, COX5BP3, EP400, MTND6P15, ENPP7P12, YBX1P8, CTD-3199J23.6, PSMC1P9, PTMAP1,
AC004854.5, RP4-733B9.1, RP11-307E17.9, CNN2P6, TUBB4BP2, NPM1P40, IFNNP, RP11-144C15.1, KATNBL1P6, RP11-995C19.2, RP13-254B10.1, GTF2IP14, RP11-346C16.2, TSGA10, BDP1, RP11-47I22.4, ATP5MC1P3, RP11-433P17.1, AC018892.9, RP11-645C24.6, SRP68P1, RP11-798G7.4, CLDN24, RP11-674I16.1, SPATA31H1,
FREM1, VTI1BP2, RP11-443F16.1, KCTD9P5, INO80D, TEX101, CCDC88A, SNX18P1Y, ZSCAN5B, OR52D1, OR2A2, ARF1P2, RBM22P4, RPL21P28, PRAMEF19, CATSPERT, GUSBP9, GIGYF2, SEPTIN14P8, VN1R80P, AC013410.2, NCAPGP1, ANKRD18CP, NKX2-5, C3orf22,
RP11-666O2.5, SMARCE1P6, SKINT1L, CTD-2015B23.2, GCSHP4, SNX18P12, AC005488.11, LL0XNC01-39B3.1, PGAP1, IGFN1, RP11-30B1.1, CTD-2027I19.2, AC009961.5, DGKK, AC004980.10, PDCL3P5, RP11-1319K7.1, RP11-195E2.2, RP5-1147A1.1, ZNF507, TTLL4, RPS3AP29, DNAH17, DGAT2L7P, HMGB1P16,
PDE4D, GREB1, IRS1, FMNL2, RP11-1084J3.3, CICP22, HMGA1P8, ANKRD11, CTC-563A5.4, CTD-2007H13.1, CSN1S2AP, RP11-102M11.1, ZCCHC14, AGO2, GS1-124K5.9, RP11-432M8.21, RP11-144C15.2, RP11-365D9.1, AC019097.7, SMARCE1P1, RPL23AP32, AC008069.2, RP11-12A20.10, DYNLT3P2, GS1-124K5.2,
MAB21L3, ARL13A, RP11-50D9.4, AC004076.9, BTF3L4P1, CTB-95D12.1, RP11-265B8.5, RP11-571E6.4, MBNL3, GDF7, R3HDM1, TFPI, CEP170P1, MTRNR2L5, UBN2, XXYAC-YM21GA2.1, CCDC172, FRAS1, TAS2R7, RP11-374M1.11, RP11-298C3.2, COBLL1, VN1R2, MTSS2, SERPINI2,
RP11-643N23.1, CTB-54O9.9, FBXO31, CTD-2553L13.7, BRAF, AL133475.1, AC064836.3, RHOT1P2, GML, TRPM3, RP11-1415C14.3, RBM19, ZSWIM5, POTEC, GS1-309P15.3, VPS13B, HYDIN, CHD9, PCDH19, RP11-235E17.2, RP11-22B23.1, NXPH3, UGT1A13P, PRELID2P1, KLHL14
